regulation of release of sequestered calcium ion into cytosol
Canis lupus familiaris, Gene Ontology annotations

Any process that modulates the frequency, rate or extent of the release into the cytosolic compartment of calcium ions sequestered in the endoplasmic reticulum or mitochondria.

Identifier: GO:0051279
Synonyms: regulation of calcium ion (Ca2+) mobilization; regulation of calcium mobilization; regulation of cytoplasmic release of sequestered calcium ion (Ca2+); regulation of cytoplasmic release of stored calcium ion (Ca2+); regulation of release of stored calcium ion (Ca2+) into cytoplasm; regulation of release of stored calcium ion (Ca2+) into cytosol
Parent terms: is a regulation of calcium ion transmembrane transport
Regulates: regulates release of sequestered calcium ion into cytosol
Child terms with annotated genes: regulation of release of sequestered calcium ion into cytosol by sarcoplasmic reticulum (12); negative regulation of release of sequestered calcium ion into cytosol (1); positive regulation of release of sequestered calcium ion into cytosol (15); regulation of ryanodine-sensitive calcium-release channel activity (1)
Aspect: biological process
Evidence codes: IBA biological aspect of ancestor; IEA electronic annotation

Genes annotated directly (1):
- UBASH3B (ubiquitin associated and SH3 domain containing B): involved in, IBA; IEA

Genes annotated directly: involved in, IEA (5):
CASQ1, CASQ2, DIAPH1, KCNK16, PTK2B

Further genes annotated to more specific terms (24):
A0A8I3PNY6 AKAP6 ASPH CD19 CXCL10 CXCL11 CXCR3 DRD1 F2 F2R F2RL3 FKBP1A FKBP1B GPER1 HRC LOC119880472 NPSR1 PDPK1 PLCG1 RYR2 SELENON SNCA SRI TRDN
